Organism: Rattus norvegicus
Source: miEAA, GO Annotations indirect mature

microRNAs (1):
rno-miR-17-5p

microRNA set: synaptic vesicle uncoating (GO:0016191)
